Organism: Homo sapiens
Source: Enrichr library PFOCR Pathways 2023
Set type: genes read from a pathway figure of a published paper
Resource: https://pfocr.wikipathways.org/

Genes (33):
PRRG4, JDP2, ECT2, TMEM43, DDIT3, CEBPB, FOS, NDC80, TNFRSF12A, STK40, MEIS2, MTHFD2, ITGAL, KIF20A, ATF3, FOXP3, SOX11, TGFB1, CEBPD, TRIB3, CDCA2, LIFR, CREM, CEBPA, MMP19,
CD34, ISG20, UCN, CEBPE, GADD45A, MKI67, APOH, HRK

Set: PMC4439078 F5
Study: PMC4439078
